# inhibitory chemical synaptic transmission (GO:0098977)

Organism: Mus musculus
Source: miEAA, GO Annotations indirect mature

microRNAs (7):
- mmu-miR-124-3p
- mmu-miR-1912-3p
- mmu-miR-327
- mmu-miR-340-5p
- mmu-miR-3971
- mmu-miR-539-5p
- mmu-miR-706
